Organism: Homo sapiens
Source: ChEA3 tissue library, circulatory
Content: genes co-expressed with the factor in samples of this tissue

Co-expressed genes (300):
IL20, CTD-2552B11.3, RP11-767C6.1, POLR3GP2, CTD-2396E7.7, SEC63P2, RP11-361M10.4, NCR3, MTND1P5, RP11-91J3.1, IGHV1OR15-1, RP11-294C11.4, RP3-365I19.2, TRAV4, CTD-2207L17.1, RP1-96H9.5, RPRM, TRAJ34, AC103563.2, NDUFAF4P1, B3GNTL1P1, RP11-134L4.2, ELL2P2, IZUMO3, RP11-32B5.1,
CTBP2P1, RP11-804M7.2, RP11-119J18.1, DLGAP2, RPL7P53, AC009502.1, OR13D1, PRELID2P1, TOMM20P2, RP1-90J20.10, IBSP, AL139333.1, RP11-366I13.3, AC008984.6, MTND6P11, RPL23AP93, FAM170B, RP4-810F7.1, LL22NC03-24A12.9, LLPAC-136A2.1, RP11-115N12.1, OR6C75, CTB-161J7.1, RP11-23B5.2, SPHAR,
UPK3A, RP11-293F5.8, NHLH2, PLEKHA3P1, RPL7P51, NF1P2, ANKRD20A17P, KCNE2, DLEU7, EIF4A3P1, RP11-290L1.7, RP11-479A21.1, RP11-506B6.5, RP11-696F10.1, TUBBP11, USP9YP34, OR7E10P, IGLV2-28, POM121L3P, LGALS13, TRBV20-1, AMD1P3, AC008850.3, RNASE3, TRIM80P,
RP4-591B8.2, IGHVII-74-1, CNMD, USF1P1, SLC27A2, UBE2V1P8, WI2-2334D6.1, RAET1M, ZSWIM2, RP11-38C17.1, SPAG6, XXBAC-BPG34I8.3, BOLA3P3, RPS2P1, HMGB3P7, CTD-3148I10.9, RP11-221H10.1, RP11-139K1.2, NDUFA5P5, ATP5MGP5, AMD1P2, CHIT1, FXYD4, RBMX2P3, MYRFL,
RP6-43L17.1, EFHC2, TRDC, PYDC1, RP11-848D3.4, RP11-456P18.2, CHCHD2P4, CAGE1, OR7E41P, OR7E158P, DNAI7, ATP2B2, CTD-3051L14.14, TRAPPC2P2, RP11-341D18.6, CLLU1-AS1, OCSTAMP, RPS15AP6, CCNHP1, FTLP19, RP11-136H13.2, UBE3AP2, KIR3DL2, LSM3P5, RPLP1P11,
DNAJC19P9, RP11-925D8.3, HEY1, RP4-595K12.2, ACSM5, MUCL1, RP11-794C22.2, C11orf98P1, RP11-274M17.2, RP11-74C1.2, AC005363.9, PDE6G, AURKC, RP4-758J24.4, FAM177A1P1, TCP10L3, IGHV3-35, IGFLR1, AC110620.1, RPS7P3, KRTAP3-2, FAM133A, RP11-422P24.9, ELOCP21, MTND5P9,
RP11-30B1.1, ZNF101P1, AC109638.1, RP1-152L7.9, CFAP144P2, RP11-1029F8.1, DAZL, C3P1, SEC63P1, IL26, CD300LB, TMEM26, RP11-440D17.6, HHLA2, RP11-561B11.1, RP11-159H10.1, TM4SF19-DYNLT2B, SULT1C3, RP11-1079J22.1, CD83, HES1, GCNA, DCLK3, RP11-496I2.4, UTS2,
ZNHIT1P1, CRYBB1, AC017104.4, OXER1, RP11-251G23.2, PFN1P4, FTOP1, RP3-486I3.4, DDX43, TRAV20, SIGLEC5, CD5L, ASTL, RP11-175E9.2, GUCY1B2, BP-2189O9.2, ARC, RP11-136B18.1, VMO1, SNX10, RP1-13D10.3, RP11-267M23.7, RP3-369A17.2, CEP19, PCOTH,
REXO1L6P, BIN2P1, RP11-649E7.8, CTC-554D6.1, CD80, CHCHD2P6, CTD-2262B20.1, RP11-686D22.10, RP11-40C6.2, TMPRSS11D, IL12A, NDUFB4P11, RP11-353N4.5, AC010184.1, RP11-294J22.5, UNCX, HSPE1P4, GUCY2D, RPL12P5, ISCA1P1, RP11-361A23.2, TRAV6, ENTHD1, SPP1, TNNI2,
KLF10, HIGD1B, HSPE1P3, RP13-228J13.8, DNAJB1, KRT18P5, CTA-714B7.4, HSPA6, RP11-368J21.3, AC009238.6, CLCA3P, ACSM5P1, LIPT2, RP11-689E3.2, RP11-756G12.1, HMGB3P26, CD300LF, CLEC4M, AC011998.4, GADD45B, SPINK6, MTCO2P2, RP11-101E19.7, SIGLEC7, NFKBIA,
CAMTA1, FTLP5, RAB39B, KRTAP10-11, FOS, IRX2, DNAJC12, PPIAL4C, CKAP2P1, DLX5, MMP12, IRGM, HMGB1P21, IL2RA, MTND5P24, RGS17P1, CTD-2410N18.5, RPL5P28, CA2, ATP5MFP1, RP5-837J1.1, TXNP3, RP11-12A2.1, CTD-2012J19.2, HLA-DRB7,
NACA3P, SRSF10P1, CHST13, RP1-308E4.1, RP3-465N24.5, ALKAL2, PRPF38AP2, APOC1, RBP5, RP11-388K12.3, TMEM81, AL078584.1, FTLP2, FARSBP1, VRTN, RP11-255M6.1, RP11-754I20.3, MRPS36P1, RPL7P50, RP11-119H12.4, HSPE1P1, AP000580.1, RP11-110J1.2, FOLR2, AC006978.6

Transcription factor: INSM1 (INSM transcriptional repressor 1)
